Phenotype: chemical compound accumulation: decreased ((R,R)-butane-2,3-diol)
Species: Saccharomyces cerevisiae S288C
Database: Saccharomyces Genome Database phenotype annotations
Parent terms: is a chemical compound accumulation: decreased

Genes whose perturbation gives this phenotype (1):
- BDH1 ((R,R)-butanediol dehydrogenase): null, classical genetics PMID:10938079
